# positive regulation of strand invasion

Organism: Mus musculus
Source: Gene Ontology annotations
Aspect: biological process
Evidence codes: IEA electronic annotation; ISO sequence orthology

Any process that increases the rate, frequency or extent of strand invasion. Strand invasion is the process in which the nucleoprotein complex (composed of the broken single-strand DNA and the recombinase) searches and identifies a region of homology in intact duplex DNA. The broken single-strand DNA displaces the like strand and forms Watson-Crick base pairs with its complement, forming a duplex in which each strand is from one of the two recombining DNA molecules.

Genes annotated directly (1):
- Wrn (Werner syndrome RecQ like helicase): involved in, IEA; ISO

Identifier: GO:0098530
Synonyms: positive regulation of Rad51-mediated strand invasion
Parent terms: is a positive regulation of DNA metabolic process; is a regulation of strand invasion
Regulates: positively regulates DNA strand invasion
